# Comparison between nsclc cell-lines stimulated under two different conditions

Organism: Homo sapiens
Source: Enrichr library Enrichr Users Contributed Lists 2020
Set type: gene lists contributed by users
Resource: https://maayanlab.cloud/Enrichr

Genes (152):
AFAP1, AHSG, AKR1C1, AKR1C2, AKR1C3, AKR1C4, ALDH3A1, ALG3, ANP32B, ANXA1, ANXA2, ANXA2P2, ANXA4, AP3B1, ARHGAP5, ARHGEF1, ARHGEF2, ARHGEF28, ARHGEF7, ARL6IP4, ATP11C, ATP7A, BCR, BNIP3L, BSG,
CA9, CAMK2D, CAMSAP1, CAPN1, CAV1, CD276, CDKN2AIP, CENPV, CETN2, CFL1, CIRBP, CNBP, CNNM4, COPS3, CPLX2, CRK, CSNK1D, CUTC, CWC25, CXADR, DAPK1, DBNL, DCDC2, DDX17, DDX3X,
DNMBP, EEF2, EGFR, EHBP1, EML3, EP300, FASN, FLII, FLVCR1, G6PD, GABPA, GKAP1, GPRC5A, GSK3A, HNRNPA0, HNRNPA1, HNRNPA1L2, HNRNPA1L3, HNRNPA2B1, HSP90AB1, HSP90AB3P, HTT, INTS10, IQGAP2, JUND,
KIF2C, KPNA4, LAMP1, LAS1L, LIMD1, LYAR, MAP3K2, METTL16, MMACHC, MOB1A, MON2, MPZL1, MRC2, MTDH, MYH10, MYH9, MYO1E, NDRG1, NKTR, NPM1, NQO1, NR3C1, NRDC, NUP133, P4HA1,
PALLD, PDCD11, PDHA1, PDLIM5, PFKFB3, PGK1, PHF14, PKN1, PKP3, PLIN3, PNISR, PPME1, PRC1, PRKAB1, PRKCA, PTPN1, PTTG1IP, PUM1, RAB11FIP5, RAD23B, RBM14, RBM14-RBM4, RBM27, RBM42, RCOR3,
RPL8, RPP30, RRM1, RRP15, RRS1, SEC24C, SH3GL1, SNX17, SPATS2L, SPECC1L, SRC, SSR3, STXBP5, SUB1, SYNJ2, TNS1, USO1, USP14, VASP, VPS4B, VPS50, WBP4, XRCC6, YBX3, ZC3H14,
ZFP36L1, ZNF384
